M1 macrophage, Kidney, Clear cell renal cell carcinoma
Homo sapiens, CellMarker 2.0

Cell Ontology: CL:0000863
Papers: Decoding the multicellular ecosystem of vena caval tumor thrombus in clear cell renal cell carcinoma by single-cell RNA sequencing. Genome biology 2022 (PMID 35361264)
Tissue: Kidney
Condition: Clear cell renal cell carcinoma

Marker genes (2):
- CD86 (CD86 molecule): experiment (PMID 35361264)
- TLR4 (toll like receptor 4): experiment (PMID 35361264)
